Organism: Mus musculus
Source: DoRothEA, low-confidence levels D and E
Confidence scale: A (highest, curated) to E (lowest, predicted from motifs or co-expression)

Confidence E, negative mode of regulation (566):
1600014C10Rik, 1700030K09Rik, 2510002D24Rik, 4930503L19Rik, 4931414P19Rik, 6430571L13Rik, Abca3, Abca6, Abca9, Abcc9, Abcd2, Abraxas1, Acacb, Ackr2, Adamts10, Add1, Adh1, Adissp, Agpat1, Agtr1a, Agtr1b, Ahnak, Ahnak2, Aip, Akap10,
Akip1, Aknad1, Amph, Ank, Anks1, Anxa6, Ap1m1, Ap1s2, Ap2a2, Ap2m1, Apbb1ip, Aph1b, Aph1c, Apol10a, Apol10b, Apol11a, Apol11b, Apol9a, Apol9b, Arfip2, Arhgap10, Arhgap24, Arhgdib, Arhgef11, Arhgef25,
Arhgef6, Arl2, Armc2, Armcx1, Armh3, Arpc5l, Arrb2, Atg7, Atp6ap2, Atp6v1c1, Babam2, Bbs2, Bbs7, BC034090, Bcas3, Best1, Bicral, Bin2, Blcap, Bloc1s5, Brd8, Brd8dc, Bst1, Bzw2, C1qtnf7,
C3ar1, Cab39l, Calhm2, Calhm5, Cbx7, Cby1, Cc2d2a, Ccdc149, Ccdc69, Ccdc77, Ccdc92, Ccdc9b, Ccndbp1, Cd33, Cd81, Cd99l2, Cdc25b, Cdk15, Cdk5rap2, Cdo1, Cep112, Cep126, Cep170, Cep89, Cetn3,
Cfap36, Chn1, Chrnb1, Cklf, Clasp1, Cldnd1, Clec12a, Clip4, Cmklr1, Cmtm3, Cnih4, Cnpy4, Cnrip1, Cntln, Col5a1, Col5a2, Col6a1, Col6a2, Cops8, Cpeb1, Crebl2, Crtap, Ctf1, Ctsk, Cutc,
Cyp27a1, Cyria, Czib, Ddah2, Ddr2, Dennd1a, Depdc5, Det1, Dhx35, Dip2c, Dnaaf9, Dnajc13, Dnajc18, Dnase2a, Dock11, Dpf2, Dpyd, Dpysl2, Drp2, Dsel, Dync2h1, Dysf, Ebf1, Eef1akmt1, Eepd1,
Efemp2, Ehbp1, Ehbp1l1, Ehd2, Eif4e3, Emilin2, Emx2, Endod1, Enox2, Entpd1, Epb41l2, Eps15l1, Erich1, Evc2, Exoc4, Exoc6b, Ext1, Ezh1, Fam216a, Fam220a, Fam229b, Fbxl2, Fbxl7, Fcgr2b, Fcgr3,
Fcgrt, Fer, Fes, Fez1, Fig4, Fjx1, Fkbp15, Fmnl3, Fpr1, Fxyd1, Fxyd6, Gab3, Gabarap, Galc, Galm, Galnt11, Gas7, Ghr, Gle1, Glipr2, Gnai2, Gnb4, Gng11, Gnl3, Gnpda1,
Golga1, Gpatch8, Gpx8, Gsdme, Gsn, Gtf2f2, Gyg1, Haus4, Hdac9, Helq, Heph, Herpud2, Hhipl1, Hibadh, Hikeshi, Hip1, Hnmt, Hpf1, Hs1bp3, Hsd17b11, Hspb2, Htra1, Htra2, Hvcn1, I830077J02Rik,
Iffo1, Ift38, Ift46, Ift81, Iftap, Inpp4a, Inpp5b, Ipo11, Iqck, Ism1, Itgam, Itgb1bp1, Itsn1, Jade2, Jdp2, Kank2, Kansl3, Katna1, Katnal1, Kcne3, Kcnj12, Kcnj15, Kcnj8, Kctd12, Kctd21,
Kctd7, Kif13a, Kif3c, Kifap3, Klf12, Klf7, Klhl22, Ldah, Ldlr, Lgals1, Lhfp, Lilra5, Lilra6, Lims2, Lix1l, Loxl3, Lpar1, Lpcat3, Lrch3, Lrp1, Lrrc2, Lrrc20, Lrrk2, Lst1, Lyl1,
Mamdc2, Map1a, Map2k5, Map7d3, Mapk14, Marchf2, Marveld1, Meox2, Mff, Micu1, Mknk1, Mllt10, Mob3a, Mocs1, Morf4l1, Mpp1, Mpped2, Ms4a6b, Ms4a6c, Ms4a6d, Msl3, Msrb1, Msrb2, Mtcl1, Mtmr14,
Mvb12b, Naaladl1, Nacad, Ncf2, Ncf4, Ndn, Nek1, Nek9, Nfatc4, Nfe2l1, Nfia, Nme7, Nmt2, Nova1, Nox4, Npr2, Nrm, Nsfl1c, Ntan1, Ntsr1, Numb, Nupr1, Nxpe3, Odad4, Olfml3,
Oscp1, P2rx7, P4hb, Pabpc5, Pafah1b1, Papln, Pard3b, Pbx3, Pcdhga2, Pde1a, Pde4dip, Pfkm, Phf19, Phlda3, Pias3, Pid1, Pigc, Pigv, Pik3cd, Pip4k2b, Pip4p2, Pira2, Pirb, Piwil4, Pkd2,
Pkn1, Plb1, Plp2, Plpp7, Pls3, Plscr4, Plxdc2, Pmp22, Podn, Pomgnt2, Ppl, Ppm1m, Ppp1r12a, Ppp1r21, Ppp1r3d, Ppp1r3f, Ppp2r3c, Ppp3cb, Prdm8, Prickle2, Primpol, Prkcd, Prmt2, Pygl, Qki,
Qtman, R3hcc1l, Rab28, Rab29, Rab31, Rad51c, Rai2, Rasgrp4, Rassf4, Rassf9, Rbfox2, Rbl1, Rcsd1, Renbp, Reps2, Rex2, Rftn2, Rgl1, Ric8b, Rin2, Rnasel, Rnf115, Rnf146, Rpap1, Rps6kc1,
Rpusd3, Rras, Rtf2, Rtl8a, Rtl8b, Rtl8c, Rtn2, Rufy1, Runx1t1, Rusc2, Ryk, S100a13, Sap30, Scnm1, Sdccag8, Serping1, Setdb2, Shisa4, Siglecf, Siglech, Slc15a3, Slc22a15, Slc24a4, Slc31a1, Slc43a1,
Slc66a3, Slc68a1, Slc7a7, Slc9a9, Smarcal1, Smyd4, Snapin, Snupn, Snx21, Snx27, Snx29, Spaca9, Spart, Spata6, Spock1, Spopfm1, Spopfm2, Spopfm3, Spry2, Srgap2, Ssbp2, Ssh2, St3gal2, St3gal3, Stam2,
Stard13, Stat5b, Stx7, Stxbp1, Stxbp4, Svbp, Syde1, Syt11, Taf12, Taok3, Tbc1d19, Tbc1d5, Tbcb, Tcf7l1, Tcf7l2, Tcfl5, Tctn1, Tdpoz1, Tdpoz2, Tdpoz3, Tdpoz4, Tdpoz5, Tdpoz6, Tdpoz7, Tdpoz8,
Tdpoz9, Tdrd9, Tecpr2, Tfb1m, Tgfb1i1, Thra, Timp2, Tk2, Tmcc1, Tmem200b, Tmem237, Tmem273, Tmem35a, Tmem35b, Tmlhe, Tnfaip8l1, Tnfsf12, Tor1aip1, Tpd52l2, Tpp1, Tram2, Triqk, Trps1, Tsks, Tspan7,
Ttc23, Ttc28, Ttc7b, Ttf1, Tulp3, Twist2, Ube4b, Ubfd1, Ubxn2b, Ulk2, Usp11, Usp33, Ust, Uvrag, Vav1, Vim, Vipas39, Vps35l, Vsir, Washc2, Washc3, Wipf1, Zbtb38, Zbtb7b, Zc3h10,
Zcwpw1, Zdhhc7, Zeb1, Zfat, Zfp1, Zfp174, Zfp2, Zfp28, Zfp385b, Zfp532, Zfp534, Zfp637, Zfp691, Zfp760, Zfp763, Zfp820, Zfp9, Zfp942, Zfp943, Zfp944, Zfp945, Zfp946, Zfp947, Zfp978, Zfp979,
Zfp980, Zfp981, Zfp984, Zfp985, Zfp986, Zfp987, Zfp988, Zfp989, Zfp990, Zfp991, Zfp992, Zfp993, Zfp994, Zfp995, Zfpm2, Zfyve1

Transcription factor: Zfp438 (zinc finger protein 438)
